Organism: Rattus norvegicus
Source: miEAA, GO Annotations indirect mature

microRNAs (1):
- rno-miR-34a-3p

microRNA set: CSF1-CSF1R complex (GO:1990682)
